microRNA set: gap junction channel activity (GO:0005243)
Species: Mus musculus
Database: miEAA, GO Annotations indirect mature

microRNAs (56):
mmu-miR-144-3p, mmu-miR-876-5p, mmu-miR-290a-5p, mmu-miR-28a-5p, mmu-miR-19a-3p, mmu-miR-759, mmu-miR-8118, mmu-miR-139-5p, mmu-miR-186-5p, mmu-miR-129-5p, mmu-miR-672-3p, mmu-miR-10a-5p, mmu-miR-16-1-3p, mmu-miR-30e-5p, mmu-miR-9-5p, mmu-miR-706, mmu-miR-153-3p, mmu-miR-1a-3p, mmu-miR-669i, mmu-miR-466f-3p, mmu-miR-3082-5p, mmu-miR-3102-5p, mmu-miR-10b-5p, mmu-miR-466q, mmu-miR-546,
mmu-miR-1843a-5p, mmu-miR-448-3p, mmu-miR-324-3p, mmu-miR-1199-5p, mmu-miR-339-5p, mmu-miR-669c-3p, mmu-miR-3058-5p, mmu-miR-1195, mmu-miR-7b-5p, mmu-miR-181a-5p, mmu-miR-206-3p, mmu-miR-709, mmu-miR-298-5p, mmu-miR-292a-5p, mmu-miR-222-3p, mmu-miR-708-5p, mmu-miR-425-5p, mmu-miR-325-3p, mmu-miR-3089-5p, mmu-miR-503-3p, mmu-miR-804, mmu-miR-669j, mmu-miR-324-5p, mmu-miR-7212-3p, mmu-miR-323-5p,
mmu-miR-5128, mmu-miR-3109-3p, mmu-miR-5135, mmu-miR-19b-3p, mmu-miR-467f, mmu-miR-3076-5p
